Organism: Mus musculus
Source: PathWhiz, Enrichment Map gene sets
Note: members projected from human orthologs

Genes (12):
- Aldob (aldolase B, fructose-bisphosphate)
- Dera (deoxyribose-phosphate aldolase)
- Fbp1 (fructose bisphosphatase 1)
- G6pdx (glucose-6-phosphate dehydrogenase X-linked)
- Gpi1 (glucose-6-phosphate isomerase 1)
- Pfkl (phosphofructokinase, liver, B-type)
- Pgls (6-phosphogluconolactonase)
- Pgm1 (phosphoglucomutase 1)
- Prps1 (phosphoribosyl pyrophosphate synthetase 1)
- Rpe (ribulose-5-phosphate-3-epimerase)
- Rpia (ribose 5-phosphate isomerase A)
- Tkt (transketolase)

Pathway: Pentose Phosphate Pathway
Identifier: PW088265
